epidermis morphogenesis
Danio rerio, FishEnrichr library Phenotype GeneRIF Predicted zscore

Set type: genes predicted for the term from their co-expression with genes already linked to it

Genes (81):
- abcc6a (ATP binding cassette subfamily C member 6a)
- ackr3b (atypical chemokine receptor 3b)
- adgra2 (adhesion G protein-coupled receptor A2)
- ajuba (ajuba LIM protein)
- akt2 (AKT serine/threonine kinase 2)
- aldh1a2 (aldehyde dehydrogenase 1 family, member A2)
- amotl2a (angiomotin like 2a)
- angptl2b (angiopoietin like 2b)
- cav1 (caveolin 1)
- ccdc80 (coiled-coil domain containing 80)
- ccn2a (cellular communication network factor 2a)
- cdh2 (cadherin 2, type 1, N-cadherin (neuronal))
- cdon (cell adhesion associated, oncogene regulated)
- cemip2 (cell migration inducing hyaluronidase 2)
- cnn2 (calponin 2)
- col12a1b (collagen, type XII, alpha 1b)
- col18a1a (collagen type XVIII alpha 1 chain a)
- col1a1b (collagen, type I, alpha 1b)
- creb3l2 (cAMP responsive element binding protein 3 like 2)
- ctnna1 (catenin alpha 1)
- dusp6 (dual specificity phosphatase 6)
- dysf (dysferlin, limb girdle muscular dystrophy 2B (autosomal recessive))
- egf (epidermal growth factor)
- ehd1b (EH domain containing 1b)
- entpd5a (ectonucleoside triphosphate diphosphohydrolase 5a)
- ephb4b (eph receptor B4b)
- erbb2 (erb-b2 receptor tyrosine kinase 2)
- fbn3 (fibrillin 3)
- fn1a (fibronectin 1a)
- frem1b (Fras1 related extracellular matrix 1b)
- gli2a (GLI family zinc finger 2a)
- gli2b (GLI family zinc finger 2b)
- gpc4 (glypican 4)
- hapln1a (hyaluronan and proteoglycan link protein 1a)
- hmcn2 (hemicentin 2)
- ihhb (Indian hedgehog signaling molecule b)
- il6st (interleukin 6 cytokine family signal transduce)
- itgav (integrin subunit alpha V)
- itgb1a (integrin subunit beta 1a)
- klf6a (KLF transcription factor 6a)
- kremen1 (kringle containing transmembrane protein 1)
- krt8 (keratin 8)
- lama5 (laminin subunit alpha 5)
- lamb1a (laminin subunit beta 1a)
- loxl3b (lysyl oxidase like 3b)
- ltbp3 (latent transforming growth factor beta binding protein 3)
- mdka (midkine a)
- mespbb (mesoderm posterior bb)
- mgp (matrix Gla protein)
- mmp14a (matrix metallopeptidase 14a (membrane-inserted))
- mmp14b (matrix metallopeptidase 14b (membrane-inserted))
- mmp15b (matrix metallopeptidase 15b)
- mvp (major vault protein)
- myh10 (myosin, heavy chain 10, non-muscle)
- myo1cb (myosin Ic, paralog b)
- net1 (neuroepithelial cell transforming 1)
- notch2 (notch receptor 2)
- pard6gb (par-6 family cell polarity regulator gamma b)
- pdgfra (platelet-derived growth factor receptor, alpha polypeptide)
- piezo1 (piezo type mechanosensitive ion channel component 1 (Er blood group))
- pkd2 (polycystic kidney disease 2)
- plod1a (procollagen-lysine, 2-oxoglutarate 5-dioxygenase 1a)
- plxnb2a.1 (plexin b2a, tandem duplicate 1)
- prdm5 (PR domain containing 5)
- rasl11b (RAS-like, family 11, member B)
- rnf213a (ring finger protein 213a)
- rock2a (rho-associated, coiled-coil containing protein kinase 2a)
- sdc2 (syndecan 2)
- sec31a (SEC31 homolog A, COPII coat complex component)
- sema3d (sema domain, immunoglobulin domain (Ig), short basic domain, secreted, (semaphorin) 3D)
- serpine1 (serpin peptidase inhibitor, clade E (nexin, plasminogen activator inhibitor type 1), member 1)
- shhb (sonic hedgehog signaling molecule b)
- slc2a10 (solute carrier family 2 member 10)
- slit3 (slit homolog 3 (Drosophila))
- smad1 (SMAD family member 1)
- sox9a (SRY-box transcription factor 9a)
- sparc (secreted protein, acidic, cysteine-rich (osteonectin))
- sulf1 (sulfatase 1)
- vclb (vinculin b)
- wls (Wnt ligand secretion mediator)
- wnt5b (wingless-type MMTV integration site family, member 5b)
